nucleosomal
Homo sapiens, Harmonizome dataset GeneRIF Biological Term Annotations

Set type: biological term
Association: gene-biological term associations from literature-supported statements describing functions of genes
Measurement: association by literature curation

Genes (36):
BLM BMI1 CBX5 CENPB CENPT CENPW CFTR CREBBP EZH2 H1-0 H2AX H4C16 HMGB1 HMGN2 HP1BP3 IL33 KAT8 KDM1A L3MBTL1 MECP2 MLH1 MSL2 NUCLEOLIN POLR2A PRKDC
RCOR1 RNF2 SETD2 SMARCA4 SP1 SP3 SSRP1 SUPT16H TERT TP53 XRCC6
